# Pharyngitis

Organism: Homo sapiens
Source: Enrichr library DisGeNET
Set type: genes associated with a disease
Resource: https://www.disgenet.org

Genes (11):
- GAST (gastrin)
- GALNS (galactosamine (N-acetyl)-6-sulfatase)
- HLA-C (major histocompatibility complex, class I, C)
- TNF (tumor necrosis factor)
- GGCT (gamma-glutamylcyclotransferase)
- CYP2C19 (cytochrome P450 family 2 subfamily C member 19)
- MYOM2 (myomesin 2)
- SUMF2 (sulfatase modifying factor 2)
- MEFV (MEFV innate immunity regulator, pyrin)
- FN1 (fibronectin 1)
- PAGR1 (PAXIP1 associated glutamate rich protein 1)
